Gene set: lysophospholipase activity
Species: Homo sapiens
Database: Harmonizome dataset GO Molecular Function Annotations 2023
Description: Catalysis of the reaction: 2-lysophosphatidylcholine + H2O = glycerophosphocholine + a carboxylate. (Gene Ontology, GO_0004622)
Link: http://amigo.geneontology.org/amigo/term/GO:0004622
Set type: molecular function
Association: gene-molecular function associations from curated gene annotations
Measurement: association by literature curation

Genes (22):
- PNPLA6 (patatin like domain 6, lysophospholipase)
- ABHD12 (abhydrolase domain containing 12, lysophospholipase)
- GDPD1 (glycerophosphodiester phosphodiesterase domain containing 1)
- ASPG (asparaginase)
- PLB1 (phospholipase B1)
- PLA2G4B (phospholipase A2 group IVB)
- MGLL (monoglyceride lipase)
- GDPD3 (glycerophosphodiester phosphodiesterase domain containing 3)
- LYPLAL1 (lysophospholipase like 1)
- PNPLA7 (patatin like domain 7, lysophospholipase)
- ABHD4 (abhydrolase domain containing 4, N-acyl phospholipase B)
- PLA2G4C (phospholipase A2 group IVC)
- LGALS13 (galectin 13)
- ABHD12B (abhydrolase domain containing 12B)
- PLA2G4A (phospholipase A2 group IVA)
- LYPLA2 (lysophospholipase 2)
- LYPLA1 (lysophospholipase 1)
- ENPP2 (ectonucleotide pyrophosphatase/phosphodiesterase 2)
- ABHD16A (abhydrolase domain containing 16A, phospholipase)
- CLC (Charcot-Leyden crystal galectin)
- GDE1 (glycerophosphodiester phosphodiesterase 1)
- PLA2G6 (phospholipase A2 group VI)
